# Severe neonatal lactic acidosis due to NFS1-ISD11 complex deficiency

Organism: Homo sapiens
Source: Orphanet rare diseases and associated genes

Severe neonatal lactic acidosis due to NFS1-ISD11 complex deficiency is a rare, hereditary, mitochondrial oxidative phosphorylation disorder characterized by severe neonatal lactic acidosis and deficiency of mitochondrial complexes I, II and III. Clinical features are variable and may include hypotonia, respiratory distress with cyanosis, failure to thrive, feeding difficulties, hypoglycemia, dehydration, vomiting, seizures, and a risk of multiple organ failure.

Associated genes (2):
- LYRM4 (LYR motif containing 4): disease-causing germline mutation(s), PMID:23814038
- NFS1 (NFS1 cysteine desulfurase): disease-causing germline mutation(s), PMID:24498631

Identifier: ORPHA:397593
Parent terms: is a Mitochondrial disorder due to a defect in assembly or maturation of the respiratory chain complexes
